Organism: Homo sapiens
Source: ChEA3 tissue library, innate immunity
Content: genes co-expressed with the factor in samples of this tissue

Co-expressed genes (300):
RP11-56H7.2, RP11-335E14.1, CH17-212P11.5, MTATP6P21, IGHV1OR16-4, IL4, VSTM1, GJA6P, IGKV2D-28, IGKV2-40, LGALS12, IGHV4-61, CXCR2, IGLV4-60, OR52P2P, IGHV7-56, IGKV1OR2-108, RP11-312J18.7, CFL1P8, IGHV1-67, OR2W5, HP, RP11-442P12.2, RP1-21P18.1, RP4-799G3.2,
SELL, SELP, RP11-19J3.5, E2F6P4, KRT17P2, RP11-131M6.3, ACTL7A, SFTPA1, PLXNA4, RP11-296I10.5, CYCSP4, RP11-249L21.2, AC108059.2, TRBV7-4, MSRB1, SCAMP5, NFE2, HOMER2P1, UPK3A, NDUFA5P5, SPIB, SDR42E1P5, KRT6A, CCR3, TRIM51BP,
PADI4, OR3A3, RP4-576H24.2, KRT17P6, BMX, CCND3, SETP15, RXFP2, RHOXF1P1, OR52K2, BUD31P2, CLC, ST6GALNAC4, RP11-27I1.6, RP11-455J15.1, RP11-340I6.4, RP11-357G3.1, BPI, PIK3CD, CXCR1, SH2D3C, LTB, MTCO3P44, IGHV3-22, RP11-420B22.2,
RP11-852E15.1, SIGLEC6, MTARC1, PTGER4P2, NECTIN1, BDKRB2, S100A8, ARHGAP1, F9, THEM7P, KCNA5, CARD11, ICAM3, RP11-109N23.1, CD5, INPP4A, MTMR1, IGLV6-57, FUT7, NLRP12, CLEC14A, ACTN4, RP11-166N6.3, CTD-2165H16.3, RNASE2,
MTND3P5, GPR153, RP11-277E18.2, MOCS1P1, KRT17P1, SLC25A47P1, PLAC8, TTC39A, MCEMP1, RP11-809N8.6, RP1-102E24.6, CCDC182, EPHA2, SPCS1, TSPAN32, MYOM1, TMEM125, LILRA2, PLBD1, CMTM2, PRKCB, SULF2, CPLX1, SEBOX, RXFP4,
HSPA12B, LTB4R, RP11-515C16.1, RP11-311B14.1, LL0XNC01-138C3.2, MTND1P11, RP11-69H7.4, REPIN1, HAL, CHCHD4P2, PDSS1P1, F5, S100A12, SLC25A39P1, RP11-545M17.2, UBTFL2, ALOX5AP, RP3-339A18.3, SLC12A3, CSF2RB, ABHD15, SIRPB1, IGSF10, RP11-330H6.5, IGHV1-69-2,
WNT10A, MYCL, RP4-687K1.2, AC005588.2, AC008984.6, AC012314.19, AP000349.1, AP000349.2, RP11-106E7.1, TRIM51FP, CBFA2T3, ERLN, KRT18P31, CARS2, FAAH, RP11-175B9.2, RP11-726G23.2, TSPAN13, GTF3AP2, SIGLEC22P, CTB-23I7.3, NAPSB, IFIT1B, C5orf67, NHERF1,
VIPR1, PLAAT3, RP11-73B2.6, BTNL8, CLIC3, RETN, TSPAN1, SELPLG, TNFRSF21, PLVAP, MPL, MRTFA, PRMT2IP, EEF1DP3, S1PR4, PPP1R16B, SMPD3, IGLV3-21, LRRC61, ADISSP, VIPR2, RP11-640B6.1, P2RX1, DCK, SIDT1,
GZMB, CTD-2045M21.1, RNASE3, KRT5, NUTM2G, MAP2K6, RP11-216N14.5, RP11-111G20.3, CORO1A, SLA2, RPS6KA4, P2RX2, HNRNPA1P76, RFLNB, MBL3P, RP11-457D20.2, NAPRT, NLRP7, RP3-355L5.3, RP11-63K6.4, RBP7, AC092159.1, ZBED10P, IGHA1, CTD-3214H19.16,
CRABP2, ADGRD1, VSIR, S100A9, ELOVL3, CARMIL2, IL18R1, SND1, SCARA5, MNDA, BSPRY, DPPA2P1, OR52K3P, PACSIN1, DEFA4, PLD4, CDH23, IKZF1, CYYR1, ADD3, HERPUD1, TSPO, FAM217B, TRPV1, CCDC69,
NR5A1, ARMH1, IGHG2, LILRA4, CAPN6, IGKV1-39, NOTCH4, ZNF775, RP1-292L20.2, YRDCP2, RP13-644M16.4, MZB1, PI4KA, OR13J1, RALGAPA2, MT-CYB, SNRPCP5, ERN1, KARS1P2, TRIM7, RP5-1047A19.6, IGHV1-2, C22orf42, ARHGAP9, ZFAT,
LSP1, ETDB, LAMP5, RP13-93L13.1, SLC9A7, CLCN5, NKIRAS2, RP11-275A14.1, SPNS3, RP11-476C8.2, RAP1GAP2, HBA1, ITM2BP1, TSPAN2, ACP4, CAPN11, PTCHD3P2, SEC31A, OR51R1P, ST6GALNAC6, ERICH3, RAB11FIP1, RASGRP2, SEPTIN6, RP4-576H24.4

Transcription factor: NANOGP8 (Nanog homeobox retrogene P8)
